lymphangioma
Xenopus tropicalis, Alliance of Genome Resources disease annotations

A benign vascular tumor that is composed of dilated lymphatic channels.

Identifier: DOID:1475
Synonyms: benign lymphangioma; Cavernous Lymphangioma; cavernous lymphangiomas; congenital lymphangioma; Lymphangioendothelioma; Lymphangioendotheliomas
Parent terms: is a benign vascular tumor; is a Lymphatic Vessel Tumors
Child terms with annotated genes: colonic benign neoplasm (7)
Evidence codes: IEA electronic annotation

Associated genes (2):
- flt4 (fms related tyrosine kinase 4): marker via orthology, IEA based on FLT4 (Hsa)
- kdr (kinase insert domain receptor): marker via orthology, IEA based on KDR (Hsa)

Further genes annotated to more specific terms (7):
- axin2 (axin 2)
- ccnd1 (cyclin D1)
- ccnd2 (cyclin D2)
- chka (choline kinase alpha)
- rac1 (Rac family small GTPase 1)
- rbp4 (retinol binding protein 4)
- tet2 (tet methylcytosine dioxygenase 2)
